Organism: Homo sapiens
Source: Enrichr library PFOCR Pathways 2023
Set type: genes read from a pathway figure of a published paper
Resource: https://pfocr.wikipathways.org/

Genes (18):
ATP2B4, ATP2A2, GRIN1, SYP, ANK2, DPYSL2, PCLO, SV2A, ATP1A3, ATP1A1, SPTAN1, SYNJ1, DNM1, ATP2B3, ATP2B1, ATP1A4, ATP1A2, BSN

Gene list: PMC4877005 F3
Study: PMC4877005
